Chemical carcinogenesis
Homo sapiens, Enrichr library KEGG 2021 Human

Set type: genes taking part in a curated pathway
Resource: https://www.kegg.jp/

Genes (239):
ADCY1 ADCY2 ADCY3 ADCY4 ADCY5 ADCY6 ADCY7 ADCY8 ADCY9 ADRB1 ADRB2 ADRB3 AHR AIP AIPL1 AKR1C2 AKT1 AKT2 AKT3 AR ARNT ARRB1 ARRB2 ATF2 ATF4
ATF6B BAD BCL2 BCL6 BIRC5 CACNA1A CACNA1B CACNA1C CACNA1D CACNA1F CACNA1S CBR1 CCND1 CCND3 CDC25A CDC6 CHRNA3 CHRNA4 CHRNA7 CHRNA9 CHRNB2 CHRNB4 CREB1 CREB3 CREB3L1
CREB3L2 CREB3L3 CREB3L4 CREB5 CYP1A1 CYP1A2 CYP1B1 CYP2A13 CYP2A6 CYP2A7 CYP2B6 CYP2C18 CYP2C19 CYP2C8 CYP2C9 CYP2E1 CYP3A4 CYP3A43 CYP3A5 CYP3A7 CYP3A7-CYP3A51P DLL1 DLL3 DLL4 E2F1
EGF EGFR EIF4EBP1 EPHX1 EPHX2 EPHX3 EPHX4 ESR1 ESR2 FGF10 FGF16 FGF17 FGF18 FGF2 FGF20 FGF22 FGF3 FGF4 FGF5 FGF6 FGF7 FGF8 FGF9 FOS GNAI1
GNAI2 GNAI3 GNAS GRB2 GSTA1 GSTA2 GSTA3 GSTA4 GSTA5 GSTK1 GSTM1 GSTM2 GSTM3 GSTM4 GSTM5 GSTO1 GSTO2 GSTP1 GSTT1 GSTT2 GSTT2B HPGDS HRAS HSD11B1 HSD11B1L
HSP90AA1 HSP90AB1 HSP90B1 IKBKE JAG1 JAK2 JUN KLF4 KLF5 KPNA1 KPNA2 KPNA3 KPNA4 KPNA5 KPNA6 KPNA7 KPNB1 KRAS MAP2K1 MAP2K2 MAPK1 MAPK3 MGST1 MGST2 MGST3
MIR141 MIR29A MIR29B1 MIR29B2 MIR29C MIRLET7A1 MIRLET7A2 MIRLET7A3 MIRLET7B MIRLET7D MIRLET7E MIRLET7F1 MIRLET7F2 MIRLET7G MIRLET7I MTOR MYC NAT1 NAT2 NFKB1 NOTCH2 NR1I3 NRAS PAQR5 PAQR7
PAQR8 PGR PIK3CA PIK3CB PIK3CD PIK3R1 PIK3R2 PIK3R3 PPARA PRKACA PRKACB PRKACG PRKCA PRKCB PRKCG PTGES3 PTGS2 RAF1 RB1 RELA RPS6KA1 RPS6KA2 RPS6KA3 RPS6KA6 RPS6KB1
RPS6KB2 RXRA RXRB RXRG SOS1 SOS2 SRC STAT3 STAT5A STAT5B SULT1A1 SULT1A2 SULT1A3 SULT1A4 SULT2A1 TNFSF11 UGT1A1 UGT1A10 UGT1A3 UGT1A4 UGT1A5 UGT1A6 UGT1A7 UGT1A8 UGT1A9
UGT2A1 UGT2A2 UGT2A3 UGT2B10 UGT2B11 UGT2B15 UGT2B17 UGT2B28 UGT2B4 UGT2B7 VDR VEGFA WNT1 XIAP
